MP:0000067 osteopetrosis
Mus musculus, Enrichr library MGI Mammalian Phenotype 2017

Set type: genes associated with a phenotype

Genes (29):
- Acp5 (acid phosphatase 5, tartrate resistant)
- Atp6v0d2 (ATPase, H+ transporting, lysosomal V0 subunit D2)
- Clcn7 (chloride channel, voltage-sensitive 7)
- Col1a1 (collagen, type I, alpha 1)
- Csf1 (colony stimulating factor 1 (macrophage))
- Csf1r (colony stimulating factor 1 receptor)
- Ctsk (cathepsin K)
- Esrra (estrogen related receptor, alpha)
- Fermt3 (fermitin family member 3)
- Fos (Fos proto-oncogene, AP-1 transcription factor subunit)
- Gab2 (growth factor receptor bound protein 2-associated protein 2)
- Gsn (gelsolin)
- Jdp2 (Jun dimerization protein 2)
- Kl (klotho)
- Lep (leptin)
- Lrrk1 (leucine-rich repeat kinase 1)
- Mitf (melanogenesis associated transcription factor)
- Mmp9 (matrix metallopeptidase 9)
- Nfkb2 (nuclear factor of kappa light polypeptide gene enhancer in B cells 2, p49/p100)
- Ostm1 (osteopetrosis associated transmembrane protein 1)
- Sbno2 (strawberry notch 2)
- Snx10 (sorting nexin 10)
- Spi1 (Spi-1 proto-oncogene)
- Tcirg1 (T cell, immune regulator 1, ATPase, H+ transporting, lysosomal V0 protein A3)
- Tnfrsf11a (tumor necrosis factor receptor superfamily, member 11a, NFKB activator)
- Tnfsf11 (tumor necrosis factor (ligand) superfamily, member 11)
- Traf6 (TNF receptor-associated factor 6)
- Trp53 (transformation related protein 53)
- Tyrobp (TYRO protein tyrosine kinase binding protein)
